Organism: Macaca mulatta
Source: Gene Ontology annotations
Aspect: biological process
Evidence codes: IBA biological aspect of ancestor; IEA electronic annotation

Genes annotated directly (1):
- PEX3 (peroxisomal biogenesis factor 3): involved in, IBA; IEA

Genes annotated directly: involved in, IEA (4):
PEX16, RAB8B, PEX26, PEX5

GO term: protein import into peroxisome membrane
The targeting of proteins into the peroxisomal membrane. The process is not well understood, but both signals and mechanism differ from those involved in peroxisomal matrix protein import.
Identifier: GO:0045046
Synonyms: peroxisome membrane protein import; protein transport into peroxisome membrane
Parent terms: is a intracellular protein transport; is a peroxisomal membrane transport; is a protein localization to membrane; is a protein localization to peroxisome; is a establishment of protein localization to peroxisome; is a establishment of protein localization to membrane
